microRNA set: supramolecular fiber (GO:0099512)
Species: Gallus gallus
Database: miEAA, GO Annotations indirect mature

microRNAs (1):
gga-miR-221-3p
